dorsal/ventral pattern formation
Homo sapiens, Gene Ontology annotations

The regionalization process in which the areas along the dorsal/ventral axis are established that will lead to differences in cell differentiation. The dorsal/ventral axis is defined by a line that runs orthogonal to both the anterior/posterior and left/right axes. The dorsal end is defined by the upper or back side of an organism. The ventral end is defined by the lower or front side of an organism.

Identifier: GO:0009953
Synonyms: dorsal-ventral pattern formation; dorsoventral pattern formation
Parent terms: is a regionalization
Child terms with annotated genes: dorsal/ventral axis specification (8); spinal cord dorsal/ventral patterning (7); forebrain dorsal/ventral pattern formation (1); determination of dorsal/ventral asymmetry (6); determination of dorsal identity (5); determination of ventral identity (1)
Aspect: biological process
Evidence codes: IBA biological aspect of ancestor; IDA direct assay; ISS sequence or structural similarity; NAS non-traceable author statement

Genes annotated directly (2):
- NOG (noggin): involved in, IDA PMID:7666191; IBA
- DSCAML1 (DS cell adhesion molecule like 1): involved in, NAS PMID:12051741

Genes annotated directly: involved in, IBA (9):
BMP1, ACVR1, BMPR1B, TLL1, FGF8, TLL2, ACVRL1, CHRD, BMPR1A

Genes annotated directly: involved in, ISS (9):
- HOXD11 (homeobox D11)
- SHH (sonic hedgehog signaling molecule)
- LHX1 (LIM homeobox 1)
- FBXL15 (F-box and leucine rich repeat protein 15)
- TBX20 (T-box transcription factor 20)
- LMX1B (LIM homeobox transcription factor 1 beta)
- HOXA11 (homeobox A11)
- AIDA (axin interactor, dorsalization associated)
- PTCH1 (patched 1)

Further genes annotated to more specific terms (20):
ASCL1, AXIN2, CAPRIN2, CER1, CXXC4, DLL4, FOXN4, GLI2, GREM1, GREM2, IFT122, MDFI, NBL1, SFRP1, SIX3, SMAD2, SMAD6, SMO, WNT8A, WNT8B
